dense core granule exocytosis
Xenopus tropicalis, Gene Ontology annotations

The secretion of molecules (e.g. neuropeptides, insulin-related peptides or neuromodulators such as serotonin and dopamine) contained within a membrane-bounced dense core granule by fusion of the granule with the plasma membrane of a cell in response to increased cytosolic calcium levels.

Identifier: GO:1990504
Synonyms: dense core vesicle exocytosis
Parent terms: is a calcium-ion regulated exocytosis; is a dense core granule localization; is a establishment of vesicle localization
Child terms with annotated genes: dense core granule priming (3); neuronal dense core vesicle exocytosis (3)
Aspect: biological process
Evidence codes: IEA electronic annotation

Genes annotated directly (2):
- cadps (Ca2+ dependent secretion activator): acts upstream of or within, IEA
- cadps2 (Ca++-dependent secretion activator 2): acts upstream of or within, IEA

Further genes annotated to more specific terms (6):
- stxbp1 (syntaxin binding protein 1)
- unc13c (unc-13 homolog C)
- stxbp2 (syntaxin binding protein 2)
- unc13b (unc-13 homolog B)
- unc13a (unc-13 homolog A)
- stxbp3 (syntaxin binding protein 3)
